Organism: Homo sapiens
Source: Harmonizome dataset Pathway Commons Protein-Protein Interactions
Set type: interacting protein
Association: protein-protein associations from low-throughput or high-throughput protein-protein interaction data
Measurement: association by data aggregation

Genes (56):
ADCY10, ALDH18A1, BEGAIN, CNGA1, CNGB1, CYC1, F2R, GNAI1, GNAI2, GNAI3, GNAL, GNAS, GNAT2, GNAT3, GNB1, GNB2, GNB4, GNB5, HAUS1, HAUS2, HAUS3, HAUS4, HAUS5, HAUS6, HAUS7,
HAUS8, ITPR1, ITPR2, ITPR3, KCNJ3, KCNJ5, KCNJ6, KCNJ9, METAP1, METAP2, NMT1, NMT2, OPN1LW, OPN1MW, OPN1SW, OPN3, OPN5, PCM1, PPAT, RGR, RGS16, RGS9, RGS9BP, RHO, RRH,
SAG, SSBP1, TUBG1, UBC, UNC119, UNC119B

Gene set: GNAT1
guanine nucleotide binding protein (G protein), alpha transducing activity polypeptide 1. Transducin is a 3-subunit guanine nucleotide-binding protein (G protein) which stimulates the coupling of rhodopsin and cGMP-phoshodiesterase during visual impulses. The transducin alpha subunits in rods and cones are encoded by separate genes. This gene encodes the alpha subunit in rods. This gene is also expressed in other cells, and has been implicated in bitter taste transduction in rat taste cells. Mutations in this gene result in autosomal dominant congenital stationary night blindness. Multiple alternatively spliced variants, encoding the same protein, have been identified. [provided by RefSeq, Feb 2009] (NCBI Entrez Gene Database, 2779)
Link: http://www.ncbi.nlm.nih.gov/gene/2779
